Set: ERYTHROSINE
Species: Homo sapiens
Database: Harmonizome dataset DGIdb Drug Targets 2026
Link: https://dgidb.org/results?searchType=drug&searchTerms=ERYTHROSINE
Set type: drug
Association: protein-drug associations by data aggregation and curation
Measurement: association by data aggregation

Genes (9):
L3MBTL1, BLM, THRB, KAT2A, RECQL, APEX1, POLK, BAZ2B, VDR
